Organism: Caenorhabditis elegans
Source: WormBase phenotype annotations

Genes whose perturbation gives this phenotype (1):
- gale-1 (UDP-glucose 4-epimerase): (allele) WBPaper00045849

Phenotype: dietary sugar response variant
Animals exhibit enhanced negative effects on growth, health, development or metabolism, in response to dietary sugar-rich diets, compared to controls.
Identifier: WBPhenotype:0002273
Parent terms: is a diet response variant
